Phenotype: Transposition of the great arteries
Species: Homo sapiens
Database: Human Phenotype Ontology gene annotations
Description: A complex congenital heart defect in which the aorta arises from the morphologic right ventricle and the pulmonary artery arises from the morphologic left ventricle.
Identifier: HP:0001669
Synonyms: TGA; TGV; Transposition of great vessels
Parent terms: is a Abnormal ventriculoarterial connection; is a Congenital malformation of the great arteries
Child terms with annotated genes: Levotransposition of the great arteries (4); Dextrotransposition of the great arteries (7)

Genes with this phenotype in their diseases (84):
- CIROZ (ciliated left-right organizer protein containing ZP-N domains): visceral heterotaxy 14 (OMIM:621080, 2/16)
- CCDC39 (coiled-coil domain 39 molecular ruler complex subunit): Primary ciliary dyskinesia (ORPHA:244, very rare)
- RSPH9 (radial spoke head component 9): Primary ciliary dyskinesia (ORPHA:244, very rare)
- GATA4 (GATA binding protein 4): 8p23.1 microdeletion syndrome (ORPHA:251071, occasional)
- PLXND1 (plexin D1): Common arterial trunk (ORPHA:3384, very rare); congenital heart defects, multiple types, 9 (OMIM:620294, 1/6)
- CCDC40 (coiled-coil domain 40 molecular ruler complex subunit): Primary ciliary dyskinesia (ORPHA:244, very rare)
- FKTN (fukutin): muscular dystrophy-dystroglycanopathy (congenital with brain and eye anomalies), type A, 4 (OMIM:253800)
- ODAD3 (outer dynein arm docking complex subunit 3): Primary ciliary dyskinesia (ORPHA:244, very rare)
- DNAI2 (dynein axonemal intermediate chain 2): Primary ciliary dyskinesia (ORPHA:244, very rare)
- LRRC56 (leucine rich repeat containing 56): Primary ciliary dyskinesia (ORPHA:244, very rare)
- WT1 (WT1 transcription factor): Meacham Winn Culler Syndrome (OMIM:608978, 1/13); Meacham syndrome (ORPHA:3097, occasional)
- GJA8 (gap junction protein alpha 8): chromosome 1q21.1 deletion syndrome (OMIM:612474, 1/21)
- NKX2-6 (NK2 homeobox 6): conotruncal heart malformations (OMIM:217095)
- GJA5 (gap junction protein alpha 5): chromosome 1q21.1 deletion syndrome (OMIM:612474, 1/21)
- CFAP221 (cilia and flagella associated protein 221): Primary ciliary dyskinesia (ORPHA:244, very rare)
- TBX1 (T-box transcription factor 1): 22q11.2 duplication syndrome (ORPHA:1727, occasional); conotruncal heart malformations (OMIM:217095)
- ZIC3 (Zic family zinc finger 3): VACTERL association, X-linked, with or without hydrocephalus (OMIM:314390); heterotaxy, visceral, 1, X-linked (OMIM:306955, 6/11)
- ZMPSTE24 (zinc metallopeptidase STE24): Restrictive dermopathy (ORPHA:1662, occasional)
- TTC12 (tetratricopeptide repeat domain 12): Primary ciliary dyskinesia (ORPHA:244, very rare)
- ZMYND10 (zinc finger MYND-type containing 10): Primary ciliary dyskinesia (ORPHA:244, very rare)
- ODAD1 (outer dynein arm docking complex subunit 1): Primary ciliary dyskinesia (ORPHA:244, very rare)
- CFAP300 (cilia and flagella associated protein 300): Primary ciliary dyskinesia (ORPHA:244, very rare)
- RAB23 (RAB23, member RAS oncogene family): RAB23-related Carpenter syndrome (OMIM:201000)
- OFD1 (OFD1 centriole and centriolar satellite protein): Primary ciliary dyskinesia (ORPHA:244, very rare)
- DNAH9 (dynein axonemal heavy chain 9): Primary ciliary dyskinesia (ORPHA:244, very rare)
- MMP21 (matrix metallopeptidase 21): heterotaxy, visceral, 7, autosomal (OMIM:616749, 4/14)
- FOXJ1 (forkhead box J1): Primary ciliary dyskinesia (ORPHA:244, very rare)
- RSPH1 (radial spoke head component 1): Primary ciliary dyskinesia (ORPHA:244, very rare)
- PIGL (phosphatidylinositol glycan anchor biosynthesis class L): CHIME syndrome (OMIM:280000, 1/8); CHIME syndrome (ORPHA:3474, frequent)
- LMNA (lamin A/C): Restrictive dermopathy (ORPHA:1662, occasional)
- QRICH1 (glutamine rich 1): Ververi-Brady syndrome 1 (OMIM:617982, 1/2)
- DAW1 (dynein assembly factor with WD repeats 1): Primary ciliary dyskinesia (ORPHA:244, very rare); ciliary dyskinesia, primary, 52 (OMIM:620570, 1/6)
- DNAAF6 (dynein axonemal assembly factor 6): Primary ciliary dyskinesia (ORPHA:244, very rare)
- MEGF8 (multiple EGF like domains 8): MEGF8-related Carpenter syndrome (OMIM:614976, 1/5)
- DNAAF1 (dynein axonemal assembly factor 1): Primary ciliary dyskinesia (ORPHA:244, very rare)
- DRC4 (dynein regulatory complex subunit 4): Primary ciliary dyskinesia (ORPHA:244, very rare)
- DNAAF5 (dynein axonemal assembly factor 5): Primary ciliary dyskinesia (ORPHA:244, very rare)
- CFAP74 (cilia and flagella associated protein 74): Primary ciliary dyskinesia (ORPHA:244, very rare)
- ATP2B1 (ATPase plasma membrane Ca2+ transporting 1): intellectual developmental disorder, autosomal dominant 66 (OMIM:619910, 1/12)
- DNAAF11 (dynein axonemal assembly factor 11): Primary ciliary dyskinesia (ORPHA:244, very rare)
- NME5 (NME/NM23 family member 5): Primary ciliary dyskinesia (ORPHA:244, very rare)
- DRC1 (dynein regulatory complex subunit 1): Primary ciliary dyskinesia (ORPHA:244, very rare)
- DAND5 (DAN domain BMP antagonist family member 5): visceral heterotaxy 13 (OMIM:621079, 1/1)
- HYDIN (HYDIN axonemal central pair apparatus protein): Primary ciliary dyskinesia (ORPHA:244, very rare)
- CCNO (cyclin O): Primary ciliary dyskinesia (ORPHA:244, very rare)
- DNAJB13 (DnaJ heat shock protein family (Hsp40) member B13): Primary ciliary dyskinesia (ORPHA:244, very rare)
- CFC1 (cryptic, EGF-CFC family member 1): heterotaxy, visceral, 2, autosomal (OMIM:605376, 2/3)
- DNAH7 (dynein axonemal heavy chain 7): Primary ciliary dyskinesia (ORPHA:244, very rare)
- ODAD2 (outer dynein arm docking complex subunit 2): Primary ciliary dyskinesia (ORPHA:244, very rare)
- GAS2L2 (growth arrest specific 2 like 2): Primary ciliary dyskinesia (ORPHA:244, very rare)
- CLXN (calaxin): Primary ciliary dyskinesia (ORPHA:244, very rare)
- CFAP53 (cilia and flagella associated protein 53): heterotaxy, visceral, 6, autosomal (OMIM:614779, 1/2)
- DNAI1 (dynein axonemal intermediate chain 1): Primary ciliary dyskinesia (ORPHA:244, very rare)
- GNB2 (G protein subunit beta 2): neurodevelopmental disorder with hypotonia and dysmorphic facies (OMIM:619503, 1/12)
- NKX2-5 (NK2 homeobox 5): conotruncal heart malformations (OMIM:217095)
- DNAAF3 (dynein axonemal assembly factor 3): Primary ciliary dyskinesia (ORPHA:244, very rare)
- SPAG1 (sperm associated antigen 1): Primary ciliary dyskinesia (ORPHA:244, very rare)
- CFAP298 (cilia and flagella associated protein 298): Primary ciliary dyskinesia (ORPHA:244, very rare)
- DRC2 (dynein regulatory complex subunit 2): Primary ciliary dyskinesia (ORPHA:244, very rare)
- NEK10 (NIMA related kinase 10): Primary ciliary dyskinesia (ORPHA:244, very rare)
- BMP2 (bone morphogenetic protein 2): short stature, facial dysmorphism, and skeletal anomalies with or without cardiac anomalies 1 (OMIM:617877)
- DNAH1 (dynein axonemal heavy chain 1): Primary ciliary dyskinesia (ORPHA:244, very rare)
- DNAAF4 (dynein axonemal assembly factor 4): Primary ciliary dyskinesia (ORPHA:244, very rare)
- RSPH3 (radial spoke head 3): Primary ciliary dyskinesia (ORPHA:244, very rare)
- GATA6 (GATA binding protein 6): Pancreatic hypoplasia-diabetes-congenital heart disease syndrome (ORPHA:2255, occasional); heart defects, congenital, and other congenital anomalies (OMIM:600001); conotruncal heart malformations (OMIM:217095)
- ODAD4 (outer dynein arm docking complex subunit 4): Primary ciliary dyskinesia (ORPHA:244, very rare)
- SPEF2 (sperm flagellar and cilia associated 2): Primary ciliary dyskinesia (ORPHA:244, very rare)
- RPGR (retinitis pigmentosa GTPase regulator): Primary ciliary dyskinesia (ORPHA:244, very rare)
- MCIDAS (multiciliate differentiation and DNA synthesis associated cell cycle protein): Primary ciliary dyskinesia (ORPHA:244, very rare)
- MED13L (mediator complex subunit 13L): cardiac anomalies - developmental delay - facial dysmorphism syndrome (OMIM:616789, occasional)
- GPC3 (glypican 3): Simpson-Golabi-Behmel syndrome type 1 (OMIM:312870)
- UGGT1 (UDP-glucose glycoprotein glucosyltransferase 1): Congenital disorder of glycosylation, type IICC (OMIM:621381, 1/1)
- PHGDH (phosphoglycerate dehydrogenase): Neu-Laxova syndrome 1 (OMIM:256520)
- GDF1 (growth differentiation factor 1): congenital heart defects, multiple types, 6 (OMIM:613854); right atrial isomerism (OMIM:208530, 7/10)
- DNAH5 (dynein axonemal heavy chain 5): Primary ciliary dyskinesia (ORPHA:244, very rare)
- DNAAF2 (dynein axonemal assembly factor 2): Primary ciliary dyskinesia (ORPHA:244, very rare)
- STK36 (serine/threonine kinase 36): Primary ciliary dyskinesia (ORPHA:244, very rare)
- NME8 (NME/NM23 family member 8): Primary ciliary dyskinesia (ORPHA:244, very rare)
- ACVR2B (activin A receptor type 2B): heterotaxy, visceral, 4, autosomal (OMIM:613751, 1/2)
- DNAAF19 (dynein axonemal assembly factor 19): Primary ciliary dyskinesia (ORPHA:244, very rare)
- DNAL1 (dynein axonemal light chain 1): Primary ciliary dyskinesia (ORPHA:244, very rare)
- RSPH4A (radial spoke head component 4A): Primary ciliary dyskinesia (ORPHA:244, very rare)
- DNAH11 (dynein axonemal heavy chain 11): Primary ciliary dyskinesia (ORPHA:244, very rare)
- BRWD1 (bromodomain and WD repeat domain containing 1): Primary ciliary dyskinesia (ORPHA:244, very rare)

Further genes annotated to more specific terms (6):
- CIROP (ciliated left-right organizer metallopeptidase)
- SMAD2 (SMAD family member 2)
- SMG9 (SMG9 nonsense mediated mRNA decay factor)
- PKD1L1 (polycystin 1 like 1, transient receptor potential channel interacting)
- NODAL (nodal growth differentiation factor)
- ZNF462 (zinc finger protein 462)
